Organism: Homo sapiens
Source: miEAA, GO Annotations indirect mature

microRNAs (64):
hsa-miR-124-3p hsa-miR-130a-3p hsa-miR-130b-3p hsa-miR-132-3p hsa-miR-137-3p hsa-miR-1468-3p hsa-miR-148a-3p hsa-miR-148b-3p hsa-miR-152-3p hsa-miR-155-5p hsa-miR-192-5p hsa-miR-19a-3p hsa-miR-19a-5p hsa-miR-19b-1-5p hsa-miR-19b-2-5p hsa-miR-19b-3p hsa-miR-205-3p hsa-miR-2052 hsa-miR-223-5p hsa-miR-297 hsa-miR-301a-3p hsa-miR-301b-3p hsa-miR-30a-3p hsa-miR-30d-3p hsa-miR-30e-3p
hsa-miR-3121-3p hsa-miR-3161 hsa-miR-3666 hsa-miR-3680-3p hsa-miR-3688-3p hsa-miR-3908 hsa-miR-3942-5p hsa-miR-410-3p hsa-miR-425-5p hsa-miR-4261 hsa-miR-4276 hsa-miR-4295 hsa-miR-4307 hsa-miR-450b-5p hsa-miR-4520-5p hsa-miR-454-3p hsa-miR-4666b hsa-miR-4694-3p hsa-miR-4703-5p hsa-miR-4766-3p hsa-miR-5007-3p hsa-miR-5011-3p hsa-miR-5011-5p hsa-miR-507 hsa-miR-548aj-5p
hsa-miR-548aw hsa-miR-548f-5p hsa-miR-548g-5p hsa-miR-548x-5p hsa-miR-557 hsa-miR-567 hsa-miR-574-5p hsa-miR-599 hsa-miR-642a-3p hsa-miR-642b-3p hsa-miR-6512-5p hsa-miR-6867-5p hsa-miR-9-5p hsa-miR-944

microRNA set: protein O-GlcNAcylation via threonine (GO:0097370)
